PMC4617894-12864 2015 1984 MOESM5 ESM.xlsx-up-regulated-GeneSymbol
Homo sapiens, Enrichr library Rummagene signatures

Study: PMC4617894
Set type: gene sets mined from supplementary tables of open-access papers
Resource: https://rummagene.com/

Labelled up (853):
THRA, SNTB1, OAT, MADD, BDH1, GSTM4, SPRY1, SC5D, SCD, OVOL1, SLC44A2, S100Z, LAMB2, ARSK, LRCH1, EEIG1, KCTD9, PECAM1, NAV2, LAT, RASGRP3, CNIH3, PDLIM4, BMPR1A, FAM20C,
SNX25, NUDT7, STX18, ASPHD1, ELOVL7, SCIN, ZDHHC21, SANBR, ECM1, FHL1, ADD3, ZNF618, TPCN1, DYNLT2B, UGCG, OR2A4, CSF1, KCNMA1, BCAR1, APOBEC3D, PLPP3, STARD4, GUSB, SLC29A3, OTUB2,
DHRS7, PTGDS, FMNL2, SLC15A5, KIF16B, LY75-CD302, INSIG1, RASL11B, BCKDHB, ICA1, GOLPH3L, LGALSL, PAPLN, NTAN1, ST6GAL1, KLHL6, LAMC1, GNG12, AKR7A3, ITPR3, PGM1, ARHGEF5, FABP5, B3GNT2, SMIM14,
TMEM217B, GEM, DNAAF11, ARMCX1, GALNT14, PER3, CPD, PHLDA3, PCK2, APBB2, BBS5, GNPTAB, MMD, ACP2, DPYSL3, UCHL1, CD59, PALLD, ATP6V0D2, AMZ1, CARMIL1, MPP7, PHYH, EHD3, SLC17A5,
SNURF, EPS8, FAH, TNFSF14, SMIM3, HAVCR2, MID2, SLC6A8, RWDD2A, LIF, RSAD2, RAP1GAP, SMPD2, FRMD4A, RPS6KA2, APOE, GIPC3, FKBP9, PADI2, CFAP68, NDRG4, PPIL6, CLDN12, TMEM14A, FAM114A1,
TMEM135, SOX13, GPAT2, LRBA, STRIP2, FARP1, TFPT, RMDN3, GALM, COL6A2, CDC42BPA, SHC4, MCU, TMEM37, B4GALT5, CELSR1, MTMR4, DNASE2, APOBEC3H, SLC39A10, SLC4A8, HEBP1, PPP2R3A, PNKD, MOSPD1,
GPD1, ADAM28, MYADM, PLXNC1, SHPK, ETHE1, COL8A2, PDCD1LG2, SLC29A1, DSP, ASAH1, TBC1D4, MARCHF8, SLC38A12, NFIA, TRIM35, BCL2L1, MAPRE3, LMO4, COL6A1, GNAI1, TANC2, CCDC6, GTF2IRD1, CHAF1B,
EPHX1, LTBP3, ALDH5A1, THEM4, PBX3, STOX2, OSCAR, OTUD7B, NIPA1, STRBP, PLXNA3, PC, ID3, KIAA1210, FDX1, HMGCL, SERPINI1, BCAT1, ADAMDEC1, CYP51A1, ME3, SLC23A2, RELL1, MPC2, TCEAL9,
FBXO38, ANO5, CD79A, STPG1, ERMP1, NQO1, GPC4, NHLRC3, NDRG1, PERP, SLC26A11, CARS2, TDRD3, GBP1, HSD17B12, SPIRE1, SLC16A10, VKORC1L1, ITGAE, SLC28A3, SARDH, ALDH4A1, ESYT1, DENND2D, FN1,
SYNGR1, ZNF382, SLC38A6, PDK2, SPOCD1, ATOSA, PHKA1, NCS1, MATK, FCGR1BP, MS4A6A, MPC1, DDAH2, DDIT3, TMEM156, FMO5, FNBP1L, HHAT, RHOC, CORO2A, DHRS11, ITGA3, IFNLR1, HDGFL3, NCAPH,
HEXA, MSMO1, PSD3, PLEKHA2, CPVL, SCG5, TOM1L1, NDUFB9, HAVCR1, RALA, SCCPDH, PDPN, ALDH1L2, CD276, FAM171B, ATF3, DNM3, MS4A4A, KLK4, SPARC, ZEB1, MTMR1, NCKAP1, DAAM1, IQCK,
LAYN, TTC8, BAMBI, ACOT7, PLA2G15, SLC25A4, EFR3B, CCDC50, WWTR1, CAPN5, HEBP2, MME, GALNS, ITPKB, ABHD4, ATP13A2, CTSK, RBM43, PNPLA3, IDH1, CSTA, TC2N, PRNP, MLLT11, OPTN,
MT2A, ADCY3, BDH2, NENF, SLC6A16, CP, CSPG4, GJA5, SOAT1, HTRA1, FHIT, CRABP2, POPDC3, FGD6, CCNA1, SYTL3, CDKN2A, ATP6V1H, PIK3C2B, GATM, STX2, MORN2, GREM1, TIE1, CD109,
DST, PCYOX1, CYGB, NCEH1, CLVS1, SLC5A3, SLC12A7, EMILIN1, HK3, CD9, PLS1, CCL3, SLC22A16, CHPT1, SLC25A23, KIF21A, DENND2B, CAMK2D, DDHD1, ITGA6, MYO1D, ATP6V1D, FAIM, ATP9A, LIPG,
GCHFR, MAP7, MTARC1, MEP1A, FRRS1, ACAT1, CPLANE1, PAM, BCL2A1, CTDSPL, DAPK1, PLTP, TMEM140, MYOZ1, NCK2, ACAT2, GAL, ATP1B1, FUCA1, ECE1, LRRC8A, PLB1, P4HA2, TWSG1, APOC1,
SLC1A4, WFS1, HSD3B7, SDSL, CXADR, ACO1, SLC39A13, PEBP1, TSPAN13, BBS2, SMPD1, CFD, RHOF, SCP2, DAG1, SPTBN1, TMEM266, MMP7, TMEM217, TMC6, OSBP2, PLS3, F11R, C2, SLCO4A1,
CALM3, MSRB2, MICAL1, PDE8A, SNX24, SLC40A1, DYRK4, MYL9, RNF128, A2M, SMYD2, CD4, TSKU, CBLB, PRKCH, SLC30A3, OSBPL9, SULT1C2, ENTHD1, PLCD1, IVD, FER1L6, CCL3L3, ST18, ALDH7A1,
CTH, ALDH6A1, MYO6, DHRS9, UCHL3, HPGD, CLMP, LXN, TBC1D2, RGS20, FBXO32, ARHGEF12, LDLRAP1, ACSM3, MS4A6E, SEMA7A, CTNS, CHST15, ACADSB, TM4SF19, EBP, LIMA1, SH3RF2, ERG28, ATL1,
CCL3L1, FNIP2, CD2AP, KLHDC8B, FRMD4B, TTC23, LGALS3BP, CDS1, PRXL2B, ABLIM3, GID4, TMEM144, SERPINB6, AFAP1L1, CKB, BABAM2, RARRES1, MAPK13, SYNC, AKR7A2, ACP6, ZBTB4, MACROH2A2, PRXL2A, BIVM,
ARMC9, SERINC2, MRGPRF, PECR, DTWD2, PSAT1, SEZ6L2, DCBLD1, PRG2, INTU, TEX2, APOBEC3G, QDPR, DCSTAMP, FGD5, CD83, SLC6A7, SLC48A1, USP2, DUSP19, FAM20A, EPDR1, GASK1B, ACSS2, CRYL1,
STRADB, SLAMF9, LMLN, SLCO4C1, CHI3L1, ACOT4, TREM2, GMPR, CSF3R, ACOT2, PTPRM, CYSTM1, USP9Y, ATP2B4, MMP8, ITGB5, PGBD5, FANCE, PCBD1, TIPE3, NBEAL2, CAVIN3, KCNJ1, TDRD9, DNAJC5B,
LY75, SPTBN2, BEX4, LPL, IQGAP3, APOBEC3F, TRANK1, DENND5B, USP53, GGTA1, SPSB1, KIAA0930, CHIT1, MFAP4, SEMA6B, STARD8, RHBDF1, MMP2, BAALC, TTYH2, APOC2, L3MBTL4, FABP5P3, DHRS3, HTRA4,
MTUS1, GDF15, NDFIP2, CACNB3, FXYD6, SPATA18, IRAG2, PIK3CG, ST6GALNAC2, SNRPN, WIPI1, MAN1A1, TSPAN3, TIMP3, GPR34, RGS1, RASGEF1A, MARCHF2, MTFR2, BEX3, TCTN2, PATJ, LGMN, SIGLEC15, ADH5,
AHI1, CCL18, GSTT1, LDHD, SLC47A2, SLC2A9, RAB3IL1, FCGR1A, SGCB, SLC6A12, ADRA2B, MTA3, TBC1D8, DNAI3, DHCR24, PFKFB2, PAQR5, DOP1B, DBI, TFRC, NPC1, NRIP3, THBS3, CDH23, ADGRG6,
ATP8B4, NABP1, CLU, MANSC1, SHB, NR1H3, TGM2, MGLL, ZG16B, TMEM91, AKR7L, P2RY1, CD300A, TOB1, LSS, RILPL1, CTTN, TMEM71, SERPING1, CLIP4, EPAS1, VWA5A, ALDH1A1, PPIC, NUP210,
WARS1, MGST2, CIPC, GPER1, LONRF3, ANKRD6, RETREG1, CPE, EPB41L1, CTSD, SUCNR1, ARHGAP5, GLYAT, GPR157, ANK2, ACAA1, MTERF1, TECR, KLF8, LGR4, NIPAL4, DNAJC1, KCTD7, FCMR, KCNJ5,
CEP70, JHY, CHEK1, PODXL, TMTC1, DUSP14, GSTM2, ANGEL1, RBP1, MCOLN3, VEGFB, CCND1, TTC28, MAGED1, NIPAL2, TMEM117, PAQR8, NRP2, EPN2, SLC18B1, DMXL1, SLC2A5, TM4SF1, DIPK1A, MNMIP1,
TNFSF15, CYBRD1, AP1M2, FCHO2, SLC46A3, LDHB, TFCP2L1, DDO, SCARB1, TNFRSF21, ACOT1, TRPV2, CYP4X1, OR2A7, GLMP, NECTIN4, BPI, BAG2, ATP1B4, BHLHE40, MFSD12, CYP19A1, SLC47A1, RAI14, DNAJC12,
RHOBTB2, PLD3, MGST3, TFDP2, SLC7A8, TBC1D10C, MAP4K5, UNG, RNLS, IGFBP7, SH3RF3, ZFYVE26, RAB23, KCNA2, FAXDC2, TNFSF8, AK5, HS6ST1, FMO4, OSBPL1A, TCN2, CCDC125, HLTF, TLE5, ABCD1,
SIAE, TPD52L1, DNASE2B, GRAMD1B, GALNT12, APOBEC3B, ARFGEF3, TMEM254, ENPP4, SELENOP, CAVIN1, F3, CAMP, THRB, GPR155, DRAXIN, MICAL3, HPGDS, MFGE8, GBP3, VAT1, MINDY1, IL18, SRGAP1, TFPI,
HAAO, AHNAK2, ARL4D, P2RY2, RRAGD, TTC7B, STUM, TRIM54, PIK3IP1, TMEM63A, MT1X, FXYD6P3, TJP1, MS4A4E, ACSF2, NEDD9, GSTM3, FAM89B, MAPRE2, CDCA7L, GCNT4, MFHAS1, MXRA7, CYB5A, FABP3,
GSDME, FADS2, FECH, CIRSR, HMGN3, DENND4C, NUDT17, PON2, PLEKHA5, NRBP1, SECISBP2L, DENND2C, ITGB3, CHMP4C, SAMD4A, DYSF, SKIC3, CMBL, ACP5, TIPE1, MOAP1, GFOD1, ALPK3, PCSK6, DIRAS2,
MTHFS, NUPR1, KLHL32, HSD17B14, ARHGAP25, DEXI, COPZ2, DHCR7, CPEB2, MSR1, GBP2, TEAD3, GPNMB, MELTF, AK3, FERMT2, OCRL, DNAH14, MYO10, PDK3, SPTAN1, IKZF2, RCAN3, SLAMF6, GM2A,
CROT, EPHB1, PRKACB, RASSF4, KATNAL1, CDK18, SDS, SDC3, TSPAN15, PDE3B, ENTPD7, KRT79, ITGB1BP1, DYRK3, PTK2, CXCR4, DHRS1, ELOVL6, PSEN2, DPP4, ABCB4, GCNT2, MREG, EIF4E3, CDH1,
GON7, TRIM2, ADTRP
